GAL11 (Gal11p)
Saccharomyces cerevisiae, TFLink, small- and large-scale evidence

Targets (752):
RBA50 GPP1 RPS1A SKN1 BAP2 PYC1 TY1B-PL SEM1 RPS7A FMP48 ERG3 GAS1 SVP26 MRP8 RPL7B BUD22 ATG19 PBI2 PPN1 HXT3 PDC1 RPL21B RAD7 RPL9B ASN2
TRX1 RPS24A FRS2 RPS9B KCC4 TIM10 RPL13B PSA1 TY1B-OR LYS9 ADE16 HYP2 PRY2 CCT6 CDC45 PIR1 RHB1 MDJ1 TEM1 RIB1 RPL42B RPN4 HEK2 YAP6 RPL1B
PUB1 TAL1 TY4B-H RPS30A ECM12 GCN4 RPS25A MLP1 RPL11A ZRG8 TSR1 RPL26B MNN1 PMP3 APD1 RPS12 FES1 IDH1 VEL1 TOG1 FUN19 MAM3 HOR7 MOT3 GAT1
ATG31 UBC8 APL4 BOP3 MRPL15 GIS1 SFP1 TY1B-MR1 DPH6 PHO89 HOG1 RPL39 CHS7 RSB1 MRPL3 ADE3 TPO2 ATG41 ATO3 GIR2 RPS0A CDC26 MGA1 PHO4 TSR4
ERG25 CKS1 REC8 TYW3 CTH1 RPL2B ERG11 FAR3 ERP2 YAP3 TY2B-F ROX3 CSI2 KTI11 RPS19A RAP1 MON1 EHD3 HSP78 VPS53 RPS16A ATG39 URA10 RPL27A KRE33
MSN2 TKL2 TY1B-ML2 HHT1 KEX1 PHM8 URA6 MRS3 PMT7 UBP9 TY2B-DR3 YEH1 RPS8A SKS1 THI20 SIT4 MDM38 AGP1 CDC42 TY2B-DR1 NSR1 MLP2 GTT3 CLB6 TEF1
ADR1 SIP4 COS111 RGS2 TY1A-DR3 FAS1 GLN1 APS3 RPM2 TY1A-PR3 RPL12A RPL23B VTS1 SIS2 MNT3 TCM62 FPS1 NOT5 NCA3 NUP2 NCE103 HYM1 MRPL10 CYR1 RSM7
LYS20 NTC20 AQY1 GDI1 VPS73 IDH2 DCP2 TCB1 RPS25B SUA5 HSC82 RPL32 UFO1 GPC1 PTK2 OCH1 TIM13 RPL6A POP3 MIM1 HSP12 VPS71 EAR1 PDR15 TY1A-OR
PRE1 TBS1 HAP1 MNN4 GIS4 CBT1 MNL1 TIM21 TPO1 MSS1 CDC19 NUP192 SIS1 ERG6 COA2 RPT2 ISD11 PRB1 ADY4 RRG1 RPL24B MCD4 RRN6 GCD6 FRE8
RPS6B CCW14 PEX27 PDS5 PIR3 TY1A-ML2 SSM4 DUR1 ARB1 UBI4 VMA6 ARG3 DCD1 RPA34 EDC2 UPS2 LYS12 PSH1 QDR2 SNQ2 SPB1 RPS26B RSM10 TOS4 HHY1
DPB11 TY1B-PR1 PNS1 AHP1 MUD1 PMA1 DIP5 BBP1 TY1A-GR3 RNR2 RNH203 TY1A-LR3 FDO1 MDM31 ECM33 TY1A-DR5 GMC1 RPL19A MYO2 SKG6 GPD1 RPS6A RPL20B WSC2 DCV1
GRX3 TY2A-DR3 PRE5 TY1B-LR3 SEC59 OLE1 RPL28 RPL37A NMA1 CSR2 TY1A-PL TVP15 ALD6 PIM1 RPL2A MIT1 TY4A-J TY1B-DR3 PCL5 COR1 BUD31 TDA1 OST5 PUG1 IES6
PRM4 ATP1 SEC7 STE6 SND1 VHR1 UBA2 RPI1 TY1A-MR1 TY2A-OR1 YAP1 PGM1 YRF1-6 HAP4 SST2 VHS1 YRF1-1 VOA1 MTR3 LYS2 INP2 RPL22B LCB1 TY1A-NL1 RPL17B
BCH2 ARO9 SUR1 RIA1 PCM1 RPS17A ISU1 MDY2 ENO1 GPD2 RPL40B CDC14 URA1 RPL5 FBP1 RAS1 SES1 RPL41B SPT8 CCW12 UGA4 PMP1 YNG1 SSP120 ACC1
KNH1 HOT1 MSC6 PKH1 TIP1 LAC1 RPA135 PRC1 EST3 ISC10 IRC15 YCS4 MRP13 PRE2 VID24 TYE7 ANB1 RRT6 AAC1 SBA1 RGL1 PRE7 DUR3 SLM4 SGO1
RPS10A BUD9 HKR1 RPL11B BUR6 RRT15 ASF1 SPT7 PDR11 SPL2 RPS3 SBP1 PDR1 TPO4 TEC1 LEU2 HXT5 YME2 RKI1 TIF4631 HOM6 MDV1 YOP1 TGL2 MSI1
LCL2 BDF1 IRC13 TRZ1 THI4 SMT3 RPS19B SNF11 ARA2 SLS1 SAP4 KAE1 PEX25 SSA4 SCW11 AQR1 CLN3 PCL2 RPL42A RPL38 CTK2 ARO10 RPL16B PPT1 CAP1
DUS3 RPL40A JEN1 RPP1B NCE102 NPR3 RHO3 ADH1 RPS11B MRPS35 RPS13 YGK1 COG8 HMS2 UBX6 POL32 ARG80 VMA3 SHE10 TY1B-PR3 ADA2 CLN1 RPS17B SAT4 YGK3
SPO24 PRP6 RMI1 FKS3 TY1A-A TY1B-ML1 COG2 AIM29 RPS4B TDH3 FAA1 UGO1 ENV9 KRS1 RPS23B LAG2 YML6 NDL1 TOS6 RPS18A DIA3 ALT2 QCR6 RPL18A CRC1
RSM26 MTC7 PMP2 NAT3 CPA1 VPH2 MSP1 AVT4 MDH2 RPP2A ERV14 TY3B-G YKU80 HSL7 TGL3 ECM13 EGH1 SFC1 MIC19 MLS1 RPL15B RPL6B ZEO1 ROX1 VPS8
TY1A-ML1 TY3A-G SLX8 MET17 RFT1 RPL26A IZH1 RPS14B STE23 RPS27B YHM2 FKS1 SCP1 RSF2 IXR1 LST8 GID8 YAT1 SGT2 TIM23 CLN2 RKR1 PEX28 IPT1 RPS0B
TY1B-DR5 PCT1 GIP3 EXG1 TY2B-OR1 ASI1 YRF1-5 RCF2 DSF1 DOT6 VPS13 AIM36 HSP42 RPS14A PTP3 SRL1 WSC4 GDS1 ACT1 MSB2 TY1A-LR4 EFT1 SNA2 GTS1 SNX4
SPO20 GUP2 FCF1 JJJ2 RPS22A ACO2 PEX1 RPL33B OAC1 HAS1 NDE1 RPL35B TY2A-F TY1B-GR3 TIP20 EFB1 CCW22 GND2 TRM13 SKN7 CLU1 ATG27 RPL25 TY1B-DR4 GLY1
CIS3 DDR2 RPL23A MTD1 CWP2 RPL35A ASN1 SER1 PRM8 RPL31B CYC1 YHP1 MSH4 PDR5 ENA1 PMD1 PNC1 LSM5 GNP1 RPL19B IRA2 CRH1 ARO8 RPS20 RNR4
SOP4 RPS23A MOD5 AMD2 TIR3 ATP25 ERG4 BMH1 MSN4 SIM1 MIL1 RPS4A NOC4 RPL17A CUP9 PAN1 MIP6 TY1A-PR1 RSN1 TY4A-H PCK1 SDS23 AIM25 AFT1 SWI1
RAD17 SDH6 SSA1 PRY1 KRE6 RPL27B TY1A-DR2 RPL34B RGI2 PHO23 ARO3 FTR1 PTR3 RPL41A MCM3 SLU7 CYT1 PRK1 PDR16 GPH1 CAR2 HCM1 UTR5 RPS2 PUT4
SEC10 TY1A-DR4 RPC17 SPO74 SGV1 POP5 SRF1 TEN1 MRM2 UTP6 GDB1 RPL18B RTA1 PFS1 PIL1 FYV6 RPS15 APS2 URA2 RPS26A RPL8B YVC1 KNS1 SFG1 FRT1
RPS29B PUT1 HIT1 UTP22 FYV12 CUS1 DFR1 FET3 SCW10 SSA2 FUI1 UTP20 ANP1 TY1B-NL1 MTC6 ECM30 ERV15 OCA5 RPL24A DIF1 LYS1 GAT2 UTH1 RPL30 HXT17
CCA1 CTR2 AMN1 RPL16A RPL12B STP4 SCW4 ERG5 RPS10B RPS1B CIN1 RPL36B CLB5 HIS2 AST1 GIC2 AAC3 RPS7B RXT3 YKU70 PHM7 RPL21A GLD1 URA4 RPH1
MLH2 BMT5 GCN20 PCL1 COQ6 TDA3 CTO1 RPL31A GAC1 NTG1 SLO1 SND3 HHF1 MAL13 ZPR1 CIT1 BTN2 RPS30B RPS31 CIN5 TY2A-DR1 SOK2 PUF3 SPO12 HAA1
SSF2 EGD2
